Organism: Homo sapiens
Source: DIANA-TarBase v9 (part 3 of 3)

Targets supported by HITS-CLIP, continued:
WNK3, MEF2D, ABTB3, APH1A, LARP4B, LRRC20, CDC16, LRRFIP2, CAMK1G, DNAH1, XXYLT1, AGBL4, CPLX2, SCRN3, STK40, RORB, SLC25A36, PSMA5, TMEM39A, APOD, SIM2, CRTC1, CTNS, SCN8A, RAPGEF4,
COMT, CHCHD2, TESC, MFSD6, PLPPR2, UTP23, ZNF492, MAVS, ID3, PLEKHM3, LPIN2, ZNF665, ENSG00000288725, GRIN1, RPS6KA2, TAFA1, EML5, KATNAL2, RAB1B, KIF22, ZC3H18, UBAC2, CNOT9, MINDY3, VPS37A,
INVS, ENSG00000289653, AUTS2, PLD3, CPA2, ZNF655, RTN4, IPPK, GTF3A, PRELID3B, WHAMM, POMT2, SCRN1, ANKRD6, LDHAL6A, FOXO3B, HLA-B, NYAP2, CTXN1, ABCD4, SOX7, EYA3, LRP1, SHISA6, MTOR,
HMGB2, FAM177A1, PTPN1, NRBP1, GSTCD, TMED1, ELOVL6, NOL8, NALCN, KIF1B, IGFBP3, KIF1A, COX5A, UBE2I, LEPR, ZMYM6, SYN1, NSUN3, CTSB, BNIP3L, STK38L, MBOAT7, KLHL11, AP2A1, DYM,
CPLX1, CORO2A, PHKG2, GIMAP4, UBE2T, CPSF1, DLL4, KCNK10, SCYL2, GTF3C1, HINFP

Targets supported by HITS-CLIP, PAR-CLIP (1811):
UBE2A, MAP3K14, SLC25A44, EEF2, TNKS, ITSN2, MED12L, PBX3, MINK1, RAN, DNAJB2, ATAD2, LUC7L2, WDHD1, SCFD1, ATP2B1, TRAPPC14, WASF2, PIP4K2C, FIBP, KBTBD2, SPTAN1, RANBP6, DDX17, PPP4R1,
BKGD, KMT2D, OCRL, H6PD, EEF1G, PIP5K1A, PPP4R3B, LSM11, COG5, RNASEL, GAB1, MCF2L, PAX6, SH3PXD2A, ATP6V1A, IVNS1ABP, RAF1, TBC1D15, G3BP2, ATXN1L, RPP14, HNRNPA3, DSG2, LMNB2, SH3RF3,
METAP1, NCOA1, GPBP1, VCPKMT, FASN, TET1, RNF128, VMA12, LYST, HNRNPAB, SMAD5, SLC60A1, CNOT6L, FOXN3, RIC1, TTLL4, G3BP1, TMEM192, PRKAG2, SSRP1, AAK1, PTDSS2, IPO13, DDIT4, TRAK2,
POLR3K, GSK3B, STK38, TCF7L2, HMOX2, CLPTM1, PPP1CB, MYT1L, ABHD2, YLPM1, USP24, KANSL1, POGK, RPRD2, DPP8, SLAIN2, HP1BP3, CDH18, RBM33, MSMO1, C2CD2, PLEKHA1, PGGT1B, PTAR1, GRN,
IL17RD, DDX42, ZNF451, RNF170, ARHGAP35, ERLIN1, FBXO30, SMAD2, ZC3H7A, MSANTD7, ZBTB37, GATA6, CYLD, SACM1L, MSL1, SIX5, KCTD12, DBI, WDR6, SMAD3, IRF2, RBBP5, CELF1, CELSR2, PAICS,
DUSP8, PLA2G4A, AGO3, NOL4L, SLC15A4, VIM, DPP9, NPM1, KATNAL1, ZDHHC17, UEVLD, BTBD7, ABCA1, RAB11FIP1, DCTN5, TBC1D9, TFAM, ARL6IP1, SMARCAD1, PNISR, RGS17, PAK2, PSMG2, AFF1, ZNF100,
PDE4B, UBE2G2, PRKACB, ACAD10, RBM28, CEMIP2, PHAF1, CPOX, UBR5, FNDC3B, KCNH8, QSER1, MED14, TRIP10, GPR107, HIF1A, LRRC57, DAZAP2, FNDC3A, ULK1, JARID2, ZBTB7A, PRKDC, KIF5A, SYNRG,
FAM120A, MMP16, NUP153, HIVEP2, CTDSPL2, SRPK1, TSR1, TRAPPC10, ZNF148, HSPA13, MICB, SYT4, LACC1, PRDM1, CALCOCO1, TXLNA, ALYREF, ZZZ3, SOCS7, CACYBP, SLC25A46, ADAM9, FYCO1, ZNF684, EIF2A,
SNRPA, ABR, TNFAIP1, KLHDC10, ATP5MC3, CEP57L1, FHIP2A, TSPAN4, NOMO1, AKAP11, CDK2, NEDD9, POLRMT, ETF1, CEP192, IGF2BP1, COG3, NBEAL1, HERC1, SKIL, ZFP91, ACTB, MAP2K6, PAXIP1, MSANTD4,
USP2, ZNF597, ZFYVE21, REXO1, TMCC1, ADIPOR1, TMEM43, LMAN1, MTMR3, FNIP2, SLC30A7, NAA50, ZNF280B, KLF11, RTTN, ARF3, ZFP36, PKN2, RUFY2, PTPN4, STK17B, RAPGEF1, ZDHHC5, TMEM168, AP4S1,
H2AX, ZBTB5, SRF, MTMR4, CHD4, KDM6B, SPATA2, RORC, POLR2B, LHFPL2, ZC3H13, MAGED2, CSRNP1, SCAF8, RNF146, NFRKB, TEX2, KLHL23, FAM222B, TSPYL1, SAMD8, FIGNL1, PPP1R37, LGR4, PRRC2C,
MRPS27, STXBP5, ZNF426, FOXJ3, ZBTB47, CASP7, MPRIP, TRAK1, SMAD4, ARHGEF3, PHB1, SAMD12, TKT, PLEKHM1, FAM117B, TMEM209, TMEM33, GABPB1, UGCG, EIF2S1, TMED5, CLEC16A, DDX51, TOMM20, RANBP2,
USP16, PHLPP2, EZR, MMD, NSD2, GRSF1, ABHD17B, SIPA1L1, DDAH1, WIPF1, RFX1, RBL1, PRKCE, HMCES, SCARB2, KPNA3, MCM7, KMT2B, FAM168B, ERC1, IKZF5, VSTM2L, ZFTA, SLC4A8, RBPJ,
EFCAB14, DCAF10, ERF, NDST1, FRMD6, ZFC3H1, MKNK2, AP2B1, EIF3D, NOTCH2, ANKRD17, FITM2, MFSD8, SERINC1, COPS2, ENTPD5, PLEKHO2, FEM1B, ARL15, SYNJ2BP, HNRNPA2B1, ACVR2A, DHX16, TMEM127, C5orf15,
EPHA7, SRGN, SAMTOR, GAPVD1, SMG1, SPTY2D1, MAZ, RNF11, ST8SIA2, IARS1, TSPAN9, INPP5F, CEP120, ARHGAP5, SYBU, NUP214, TBX3, SOCS4, UBA52, DCUN1D4, GUCY1A1, TLE4, CCNT2, HOOK3, RAE1,
PKD2, LARP1, NHSL3, MRPL35, KLF10, ZNF724, DDI2, GFOD1, CDC27, TBPL1, UBE2Z, RAB22A, PTGFRN, KIF3B, MACF1, KIF23, WLS, KDM4B, ECHDC1, IPCEF1, ETV3, VPS13D, FAM169A, MRPL17, PPP6C,
ARCN1, PRRG1, KMT2C, AP1B1, ZNF318, NPEPPS, MED28, HAPSTR1, SUPT7L, FHIP2B, YWHAB, ZZEF1, NHS, CDC50A, PRDM2, CRYBG3, TMEM38B, BMP2, SON, DMD, TGOLN2, GRAMD1B, CDYL2, GLO1, LRRC58,
MAK16, CYBRD1, RASD1, CCND1, BMP2K, SRSF10, COX5B, VAPB, NR1H2, NSL1, CAPN15, TMBIM1, MTCL2, CCNT1, PWWP2A, TSR2, POLR1B, DHX40, GNG12, ZNF791, TSPYL4, NEXMIF, EXOC1, ZNF638, PRPF8,
RAB9A, BICD2, MAPK1, TLR4, PDE4D, EXOSC5, RHOQ, PCDH17, SH3GLB1, DSTYK, EEIG1, ZCCHC2, BNC2, EIF4G3, RPS6KC1, TENT2, SPIN4, SPRY1, ZBTB6, PHGDH, GTPBP10, IFNAR2, RNF149, ACSL4, E2F3,
ALDH9A1, KPNA6, PATJ, DNAJB11, FXR1, NDUFA11, TRIM26, SERP1, ZHX1, KIAA0513, LIFR, GBP2, FRMD4A, GRAMD1A, CAP1, FANCE, USP8, CCAR1, STT3A, FOSL2, SMARCA2, NBL1, SMU1, RAD21, PRMT2IP,
GDAP2, ZNF320, EPC1, RPA2, PIGM, TAOK3, SLC35D2, IP6K1, KPNA5, PAFAH1B1, PES1, ZFP36L1, AP5M1, MDH2, ZNF681, MAP3K9, LPP, RWDD1, SLC16A6, TMED2, MED13, ARHGAP1, MFAP3L, ARF6, FOS,
ZBTB8A, OTULIN, HOXC11, PEG10, EPRS1, TRRAP, BCLAF1, EPHA2, RACGAP1, ESPL1, MED17, WASL, NSD1, ANKH, PRKCB, CARD8, PAPOLG, UBAP1, SNX27, PHF13, GPR157, USP11, SYNGR3, TGIF2, TACC1,
MGA, H2BC5, PRDX3, TNFRSF21, TAPT1, DDR2, CDC42, MTF1, LTV1, DAPK1, CCR2, SLC39A6, BCL2L2, ATXN1, CNST, CYRIB, CSTF1, NFATC3, PABPN1, RPS6KA5, CNOT7, NKTR, TRAPPC8, U2SURP, CCDC71L,
DUSP3, CRTC2, GNL3L, SLC7A1, PIM2, RPF2, ZBED6, ENSG00000270299, NAP1L1, MSI2, DNAJB9, RAD1, MTSS2, LSM14A, SUCO, ATF7IP, TM2D2, HIVEP1, TMEM59, KLF2, KGD4, PCNX1, PNMA1, ZCCHC24, NPAT,
SLC1A2, HMBOX1, RLIM, CSNK1D, DROSHA, MEX3A, ZNF562, ARHGEF12, SYAP1, PDK3, TNK2, CPEB4, PTEN, SNRNP48, APP, TOR1A, RBM12, CD164, GNAI1, EIF4EBP2, ZNF384, FRYL, EPB41, RCOR1, UTP20,
SMOC1, PLXNB2, SPTBN1, PRR14L, ABCD2, ZNF138, ANKRD33B, RNF214, TNKS2, ATG14, VEGFA, ARIH1, MLLT1, MT-ND5, USO1, REEP5, NAA30, IFRD1, CDK19, CALU, DDX1, CHD2, PCGF3, LDLRAD4, TUBGCP3,
ZNFX1, ADNP, SESN2, FAM199X, CACNB2, ZNF92, SKIDA1, SCAMP1, STX6, SSB, STX16, ITM2C, SAR1A, ZNF71, CPEB3, FCHO2, DCTN4, AARS1, NLN, ANKRD12, SNX17, CDC34, OXA1L, NFIC, CRLF3,
CSRNP3, LZIC, NCAPH, PRDM4, ARFGEF2, COPA, ZNF274, LOC128125822, MBNL1, CROT, TIPRL, COX18, VKORC1, NCOA3, GPR156, PLXNA1, FEM1C, LACTB, ZNF462, SENP5, NR1D2, MAP3K20, SOX4, SHMT2, RSF1,
NDUFS1, PRKD3, ZNF780A, DCP2, TOR1AIP2, MYLIP, ARHGAP19, SRPK2, CIT, ELK4, NPAS2, PCBP2, SEC31A, VTA1, PPP6R3, RBM26, SEC22B, FAM8A1, SMIM14, LYPD3, MOSPD2, PCDH18, HYCC2, TOMM6, CRYZ,
EIF2AK4, AKT3, ZDHHC9, RTN2, DYNC1LI2, BRWD1, NUP205, ZNF12, NAA16, NOL4, SLF2, NR4A3, JKAMP, PTPN12, DYNLL2, SLC35E1, RGMB, ZNF699, SGMS1, NBEAL2, NEDD4L, HM13, NABP1, ZC3H7B, MT-CYB,
CERS2, KLC4, PRKCD, B3GNT9, SRSF2, ATP6V0E1, ZNF608, ZNF445, EIF4H, ZBTB33, FNTB, RPGRIP1L, NCOA7, DCUN1D3, VEZT, GTF2A1, GPR63, UBE2G1, NF1, ZFYVE16, SGTB, ACAT2, DIP2B, RALBP1, FBXL14,
FBXO31, ARL4C, XPO1, CMPK1, ZNF267, SUSD6, KPNA4, SLC30A1, GOLPH3, PTPA, UBE2Q1, GNPTAB, AFF4, ICMT, CAMSAP2, COA5, RAD51AP1, SEC23B, ZNF43, GNAI3, NUP35, YPEL2, CRIPT, ATG101, DAG1,
TMEM156, RNF138, GBF1, EI24, CMTR2, GARS1, TRIP11, FNBP1, VAT1L, MTX3, MBP, ERGIC1, CDS2, FGD4, HECTD4, SFXN5, PRCP, VPS35, CAND1, TTPAL, ZNF493, DUSP2, PTCD3, RHOC, PXK,
NCAPD3, PCMTD1, SHARPIN, FKBP10, TPGS2, SETX, DMXL1, ZNF708, ZNF486, ALDH7A1, ARHGEF18, CEP97, SNX25, LOC112694756, GOLGB1, KXD1, CALM1, FBXL5, GINM1, PDK4, USP31, RPS6KA4, ELP2, RORA, PPP2R1A,
FYN, IRF2BP2, PSAT1, PRPF4, CCDC93, SHOC2, EID2B, PAN2, ITGB8, VASH2, VPS8, MMS22L, KBTBD8, ZBTB20, TSC22D3, NUDT5, ZCCHC3, METAP2, SERBP1, RCCD1, KLHL20, TMPO, MTPN, SSH1, ATG9A,
DMTF1, STIP1, TRIM28, DPY19L3, CCT3, CCDC85C, VPS26A, NUP98, RAB12, ZNF142, CSE1L, MAP7D2, SRCAP, RCN2, SLC35B4, INCENP, CYCS, GLI3, ARFGEF1, CNOT12, MYNN, MYH9, NRP2, BAG2, MIDEAS,
PGAP1, COX10, MYO9A, AGO1, USF3, MED10, ATF3, TSKU, HARS1, ST14, CDCA4, CEP350, SLC67A2, RBM42, MOB3A, PURA, ATF2, MFN1, SEMA3B, ZMIZ2, NLK, YTHDC1, SEC23A, MAST3, SLC16A10,
TMEM14C, TCP1, RPL17-C18orf32, ARPP19, CETN3, PLAA, GPATCH8, ATP2A2, PTGR3, PLAG1, E2F2, FANCA, NUP54, AKAP9, RRAGD, STX3, SETD5, STAT6, ADAM17, RAB11FIP2, WDR36, SH3GLB2, ANKIB1, CLUH, PKIA,
FOXK2, MED13L, SLC16A9, ELAVL2, PTPRU, DNAJC13, CTTNBP2, FAF2, CTSA, SECISBP2L, LRBA, TMPPE, PFKFB3, HUWE1, ANKFY1, PHIP, DVL3, SPOP, CFL2, CDC25A, NFATC2, CAPRIN2, USPL1, SPART, MAP9,
UBFD1, TMX1, AGFG1, SLC22A23, TNFRSF10B, ACTN1, DNAJC28, NETO2, CHD9, RFK, TBC1D17, GAREM1, CNBP, SKI, ZNF644, CACNA1H, ZFYVE26, UQCRB, RAB5B, JAK1, CENPQ, DYNC1H1, UNKL, TGIF1, NF2,
BRMS1, MBD5, RIF1, PDS5A, GPCPD1, EPS15L1, RIMOC1, PDCD2, ZBTB7B, ANLN, ZFP36L2, PPP1R21, SIAH2, WNK1, PLSCR4, UBA2, LRCH1, MAP3K2, MAP4K2, LAMC1, AFTPH, GCC2, MAML1, TCEA2, POU2F1,
ERAP1, IER3, GPR137B, SYNCRIP, TRIM8, TANC2, ZNF778, TET2, CALCOCO2, BTN3A1, DERL2, FAM120C, PGM2L1, ALG9, RAPGEF6, PCNP, CNN3, NFAT5, FNBP1L, DLGAP1, PRUNE1, FOXJ2, UBE2H, CRIM1, BCOR,
DPYSL2, MAPK8IP1, RNF4, SBNO1, BCL2L11, ICE2, AHCTF1, ZRANB1, SEMA7A, ACSL3, STARD13, USP46, EPHA5, ATP11A, TPR, HMGCS1, RASA2, TGFBR2, BPTF, NACC1, PIP4P2, OXR1, GOLT1B, MGAT5, NPLOC4,
TSLIG2, WWC2, PTBP1, STK4, XPO7, NAPEPLD, SSU72, CANX, MRPS35, SYPL1, TTC39B, CAPZB, MLEC, POFUT1, CNOT11, CYRIA, WDFY3, WWTR1, USP30, FHIP1A, KMT5B, JMY, TFE3, RBP1, CDC5L,
RAB8B, ZMYM2, FZD6, G6PC3, POLR3G, MKRN1, DDX39A, MKRN2, ZNF484, GBP3, AFG2B, ADCY6, ANTXR2, XRCC5, REEP3, CCDC88A, DSP, KMT2A, ING3, JAG1, VPS13C, FMR1, RMDN3, SFXN1, PCDH7,
EIF3F, YTHDF3, SMYD5, EP400, SBK1, YOD1, C18orf32, KDM2A, IFIT2, ADARB1, RPN2, KLHL7, TRIM37, FN3KRP, ACTR3, DOCK10, NGDN, FERMT2, ATG2B, ARHGAP12, EIF4B, NR4A1, CC2D1A, SLC25A28, SLC35A4,
PROSER1, EMSY, PPP2R2C, TM9SF3, PABPC4, TRAP1, HECTD1, HBP1, TUBB, TMX3, ANKRD13C, CHIC1, IL1R1, SMG8, CCT7, PSD3, RNF103, CSDE1, TBK1, CLTC, TOLLIP, SDC4, GRINA, PON2, TMED8,
PYCR2, USP37, MAP3K5, KLF9, CHD5, SLC39A1, TOR1B, MORF4L1, HLA-DPA1, HDGFL3, NACC2, EIF3M, BTBD3, UBXN7, ANKRD52, TCF12, NUP62, LMNB1, MIOS, GGNBP2, ATMIN, UBE3A, PRKAB2, CSNK1A1, ECPAS,
ANK2, KCMF1, MGAT3, MYO1E, STARD4, PIEZO1, CMKLR1, COMMD2, SACK1D, TMEM138, FBXO21, ADSL, RETREG2, ATXN2L, ENPP5, MAPRE1, MACIR, RASSF3, PTPDC1, KDM6A, ABL2, ZC3H12C, HSPA4, E2F5, NCDN,
CCDC25, CCNG1, WDR3, AGPAT1, MTMR9, MAPRE3, TIAL1, FAM13B, ATL3, YWHAZ, MTUS1, TENT5C, SP1, SCO1, PPP2R5E, MAP1B, SELENON, PPP3CB, GMFB, ZNF721, TAX1BP1, ADD1, SUPT4H1, VLDLR, HINT3,
ANP32E, IQSEC1, EXOC8, PIP4P1, UBE2J1, TSC22D1, EXOSC10, EAPP, VANGL1, TMEM167A, CEP44, ASCC3, TEAD3, NDFIP1, SLC33A1, BTBD1, RASL11B, PRMT5, BAMBI, PDE7A, PURB, BTBD10, MARCHF7, WDFY2, C6orf120,
LDLR, NUP155, IPO7, AHSA1, PSMD10, CIP2A, MEX3D, SORBS3, SORT1, MT-ND4, AP1G1, RBM12B, SHLD3, GIT1, ZC3HAV1L, PVR, RGP1, SPATA7, PAXBP1, MTLN, RB1CC1, PCMT1, RNF111, ZNF134, TMTC3,
ITPRID2, NPTX1, PLEC, ADO, RBM39, YWHAQ, MMGT1, SPOPL, SAR1B, SREBF2, GEMIN5, CASD1, RAPH1, NBDY, PAPOLA, SLC71A2, GAN, NKIRAS1, TMEM214, AKIRIN1, CCDC6, ERMP1, SART1, LCMT1, SYNM,
HACD3, AJUBA, MET, CDC37L1, CDC42SE2, PKMYT1, MKI67, SMAP2, PPIP5K2, PHTF2, BAP1, CDC23, FBXO28, DDX46, VPS13A, SLC31A1, SLC19A1, ZXDC, CAMTA1, PFN1, MOB1A, DDX21, NR2C2, HIPK1, TIPARP,
HNRNPUL1, ELMO1, SMC1A, GPR137C, SPEN, MAPKAPK5, LCOR, BNIP3, ACTR2, HNRNPD, RBM4, TBC1D23, SYNE1, LARS1, MIMS1, SPCS3, MDM4, OSBPL11, RNF217, DYRK2, ITPR2, RNF139, UBE2R2, IL6ST, QSOX2,
EZH1, AGO2, RIMS4, SLC6A8, CUL4A, TMEM9B, ASCC2, ATP1A1, PLAGL2, RAP1A, CCDC137, ORC2, HOXC6, ATP5PB, ADGRL2, DCAKD, SLC24A2, STYX, GATAD2B, PDLIM5, PAM, SLC22A3, YAP1, APC, TMEM25,
PDPR, IPO5, CRTC3, LDB2, ADAR, VTI1B, GNL1, CCN2, STAT3, IQGAP1, POLR1A, ATM, ERGIC3, FBXO10, ATXN7L3B, FAM174A, LONRF3, RBM34, PLS1, WASF1, APLP2, CAPRIN1, GDF11, RLF, ECD,
CAAP1, LIN52, FBXW11, BRWD3, HMG20B, FAM219B, PLEKHA3, HMGA2, FRS2, RICTOR, ELMOD2, ABHD13, LYRM1, PNMA8A, TFDP1, SLC38A2, KIAA1191, LTA4H, UCHL5, LITAF, GIT2, NCBP3, F2R, E2F1, M6PR,
TGFBR3, RAD51C, RAB10, ACTG1, TTC9, NES, PPP2R2A, ADPRS, TAOK2, LRRC8B, MBD4, MAN1C1, ACIN1, USP32, LMO4, RC3H1, KLHL24, TPRG1L, CBX5, CBX3, MBD2, MARF1, PHACTR4, PPP1R12B, PHF12,
ACVR1B, TET3, RUNDC1, SLC25A25, LRCH3, CDKN1A, MYO10, CNOT6, ZNF827, MGRN1, MBD6, LRRC14, RRAS2, PTGES3, POGZ, CLIP3, TMTC1, PIK3C3, CIC, GUCD1, SOCS5, TNRC6B, ZBTB18, FOXP1, RC3H2,
FAM228B, TMEM126A, MTHFD2, SPRED1, MAPK6, CBLL1, LSM14B, ADGRG1, CCNI, C3, CLASP2, LDLRAP1, MEN1, MIEF1, STAMBP, KDM3B, TMEM18, CDC73, LEMD3, VPS13B, CREBRF, LEPROT, FASTKD5, ELK3, FBXW2,
EIF2B1, XRN1, CAV1, BMPR2, KLHL13, DDX6, PBK, PDGFRA, CNNM2, SLC29A2, SEC24C, ELF2, VIRMA, DDOST, IREB2, CSNK1G1, CCNB1, EPHA4, PRR11, BFAR, PREX1, PPP1CC, MCRS1, ZNF680, VCAN,
FAM117A, SMCR8, PEDS1-UBE2V1, SIKE1, NCOA6, CCND2, PPARA, AKAP10, IRF4, XIAP, PALM2AKAP2, SH2B3, PLXND1, EP300, BUD23, ARID5B, FOXK1, SF1, DENND4A, DNHD1, UHMK1, INIP, MFN2, APPBP2, OPA1,
MAP7, CLIP4, TRPS1, HSPA8, KLF3, KLHL21, QRICH1, SLC45A4, NUFIP2, ECT2, ERLIN2, SLC16A1, CREB1, TANK, ALG2, SERINC3, MN1, GPR37, BTG2, OTUD7B, NDUFA9, UBE3C, NR3C1, IRF9, TMEM109,
KLHL2, SLC36A1, IGF1R, NDUFC2, AP3B1, WIPF2, ETV5, DHX33, NCAPD2, TP53INP1, HAUS8, UQCR11, NR2C1, RNF31, PPP1R7, PHLDA1, GPR137, AMPH, NFKBIZ, DST, ARF4, UQCRC1, CD81, ZFX, PCM1,
MCM4, USP22, BBIP1, PARP6, SELENOF, EGR1, NAGK, BROX, STAT1, USP9X, ELOA, ZYG11A, CEPT1, RYBP, RELCH, SP3, DNAAF5, PPP4R2, INO80D, PANK3, TRIO, ANKRD10, FUT4, COQ10B, UBAP2L,
SLC5A3, TANC1, ARL1, CDC40, DDX5, SNTB2, ANKHD1-EIF4EBP3, TM7SF3, ZFHX3, PGBD4, ZNF180, WASF3, ZNF398, SPPL2A, GNAS, MAP3K4, ZNF780B, RNASEH2B, RHOT1, POLQ, GNAI2, TNPO3, ENPP4, ETV1, MICA,
TRUB1, TCF4, FLNA, SRRM2, BRD10, WEE1, ZCCHC4, TMEM200C, BLZF1, ASAP1, ASB1, FZD3, FAM32A, LRRK2, SESN3, DR1, NFIB, CRY2, CYFIP2, RAPGEF2, CREBL2, CDK17, GDPD5, LIMA1, SEC16A,
ATXN7L1, TM9SF2, ADNP2, PPP1R15B, UBR4, ZNF805, RBMS1, NIBAN1, MCL1, NRAS, SET, USP3, SPPL3, LASP1, LIMK1, HSPA4L, UBE2B, TASOR, ARHGAP42, CEBPZ, PBXIP1, HECTD2, SACS, CTNND1, CLOCK,
SOWAHC, AP2M1, ERO1B, ZFYVE9, ZNF367, CASP2, GAPDH, ZBED1, PPP4R3A, APBB2, ZNF507, NIN, SHANK2, ST8SIA4, CNOT1, TAF5L, KAT6A, LIN7C, HDIP1, COG1, PGK1, PPM1A, DFFA, TNPO2, GCNT4,
DHX36, TMEM205, RABGAP1, RGL1, STRN4, CORO1C, SP2, FKTN, ZDHHC20, F3, MED23, PPP2R1B, KLHL8, ZMYND8, RCBTB1, MAT2A, CEP57, CNDP2, OBI1, FARP1, MKLN1, PPP1R12A, THBS1, ADD3, RNF145,
SH2D3C, TLK1, TMEM131, CD46, RPL31, NPC1, STX11, TAF6L, MAPK8, DENND4C, MARS1, NISCH, EIF4G2, PLAGL1, DDHD1, SCAMP2, KLHL15, SFT2D2, DNM3, RSRP1, SMAD7, DHX15, GAB2, AGFG2, CCAR2,
MYL6, ETNK1, GRPEL2, ZFAND6, KIF21A, ZNF770, FADS2, RSBN1, SLC38A1, FAT1, CAMTA2

Targets supported by HITS-CLIP, PAR-CLIP, qCLASH (11):
- BRAP (BRCA1 associated protein)
- DXO (decapping exoribonuclease)
- GNA11 (G protein subunit alpha 11)
- GNS (glucosamine (N-acetyl)-6-sulfatase)
- GSPT1 (G1 to S phase transition 1)
- HIF1AN (hypoxia inducible factor 1 subunit alpha inhibitor)
- MIDN (midnolin)
- NUDT19 (nudix hydrolase 19)
- SF3B1 (splicing factor 3b subunit 1)
- SLMAP (sarcolemma associated protein)
- SMARCC2 (SWI/SNF related BAF chromatin remodeling complex subunit C2)

Targets supported by HITS-CLIP, qCLASH (7):
COPG1, DLD, FMC1-LUC7L2, KBTBD6, SF3B4, SMARCA5, TUBA1B

Targets supported by Luciferase Reporter Assay, PAR-CLIP (1):
ESR1

Targets supported by PAR-CLIP (725):
AAMP, AAR2, ABHD5, ABRAXAS2, ACADM, ACBD3, ACD, ACOT8, ADAT2, ADCY7, ADGRD1, ADIPOR2, ADORA1, ADPGK, ADRB2, AEBP2, AEN, AHNAK, AIFM2, AK2, AKAP5, ALG11, ALG13, ALX1, AMBRA1,
ANAPC1, ANKAR, ANKRD29, ANKRD49, ANKRD9, ANKS6, ANXA2, ANXA5, AP3S1, APAF1, AQP2, AQP3, ARFGAP2, ARFIP2, ARHGDIB, ARHGEF2, ARHGEF6, ARL5A, ARMCX2, ASF1A, ASF1B, ASS1, ASXL2, ATE1, ATF6,
ATF7, ATF7IP2, ATG16L1, ATG5, ATP10D, ATP5F1A, ATP5F1B, ATP6V0A4, ATP6V1F, ATXN7-1, AUNIP, AZIN1, B3GNT5, BABAM1, BAG5, BCKDK, BCL3, BCR, BECN1, BICRA, BIRC2, BIRC3, BLTP3B, BRPF1, BSCL2,
BTN3A2, BTN3A3, BUB1B, C11orf58, C1GALT1, C21orf91, C2orf69, C3orf38, C9orf40, CA12, CA13, CA7, CALD1, CAMK2N2, CAPZA1, CASP3, CASP8, CBFB, CBX8, CCDC14, CCNG2, CCNJ, CCNY, CCR5, CD274,
CD4, CD69, CD83, CDC42SE1, CDK1, CDK2AP2, CEBPZOS, CFL1, CHERP, CHRNA10, CHRNA4, CHURC1, CIB2, CKAP4, CLDN12, CLMN, CLN5, CLN6, CLN8, CLTA, CNOT2, CNOT4, CNTLN, COIL, COL19A1,
COPS5, COPS7A, COPZ1, COX7A2L, CPT2, CREB5, CRK, CRTAP, CSNK1E, CTDSP1, CUL9, CUX1, CWC22, CXADR, CXCL6, CYC1, CYP3A5, CYP4F3, DAB2, DCAF1, DCAF12, DCAF7, DCPS, DDIAS, DDX19B,
DDX23, DENND10, DENND1C, DESI2, DHDDS, DLGAP5, DNAJB6, DNAJC16, DNM2, DNPEP, DONSON, DOT1L, DPY30, DSE, DTL, DUSP18, DUSP22, DUSP7, DYNLT1, DYRK3, EDA2R, EDEM2, EEF1E1, EGLN3, EIF2AK2,
EIF3E, EIF5, ELL2, ELMO2, EMC7, ENOPH1, ENOSF1, ENTPD4, ERG28, ERGIC2, ERRFI1, ESCO2, ESRP1, ETV4, EVI5, FADS1, FAH, FAM13A, FAM53C, FANCC, FANCD2, FARSA, FBXL3, FBXL7, FBXO46,
FBXW7, FCMR, FERMT3, FGF2, FGFR3, FHDC1, FICD, FIGN, FILIP1, FILIP1L, FIRRM, FLCN, FOSL1, FOXRED2, FREM2, FTSJ1, FUCA2, FURIN, GABPA, GALNT17, GATM, GCA, GCNT2, GDI2, GEMIN4,
GINS1, GINS4, GIPC2, GLRX, GLUL, GMDS, GNB5, GNPDA2, GOLGA1, GOLPH3L, GOSR1, GPATCH11, GPATCH2, GPR176, GRB14, GRIK1, GRIK2, GRWD1, H2BC11, H3-3B, HAX1, HCN3, HDAC3, HDAC7, HDGF,
HELB, HELZ2, HERC4, HEY1, HIC2, HIRA, HIST2H2AA3, HIST2H2AA4, HMGCL, HOXA10, HOXA6, HOXA9, HPS6, HS3ST5, HSD17B7, HSP90AA1, HSPH1, IFIT1, IFRD2, IKZF1, IKZF4, IL17C, IL2RB, ING2, IQCE,
IRF1, ITGA2, ITGB1, IWS1, JPT1, JRKL, KANK4, KCNB1, KCNG3, KCTD13, KDELR1, KDM1A, KHDRBS1, KIF16B, KIF18B, KLC1, KLF13, KLHL28, KLHL9, KLRK1, KMT2E, KMT5A, KPNA2, KRABD5, KRT10,
KRT4, KTI12, KYNU, L3MBTL3, LACTB2, LAMTOR1, LEF1, LINC02693, LMAN2, LMCD1, LPXN, LRR1, LRRC8C, LSM1, LTBR, LUC7L, LYPD6, LYPLA1, LYPLAL1, LZTS3, MACC1, MAFG, MAGEC1, MANEA, MANEAL,
MAP3K1, MBOAT1, MCRIP2, MDC1, MDFIC, MECP2, MED8, MEPCE, MESD, METTL1, METTL16, MEX3B, MFAP3, MIA3, MITD1, MLX, MMACHC, MOB1B, MOB4, MOSMO, MRPL19, MRPL24, MRPL43, MRPL49, MRPL51,
MRPS2, MSANTD3, MSH6, MTERF1, MTERF4, MTG2, MTHFSD, MTMR12, NAA10, NBPF14, NCKAP1L, NDEL1, NDUFA12, NDUFC1, NETO1, NFKB1, NFYC, NHLH1, NHLRC3, NIP7, NIPAL1, NIPSNAP2, NMD3, NMUR2, NOP9,
NOPCHAP1, NR1I2, NT5DC2, NT5DC3, NUCLEOLIN, NUDT16, NUP50, NUP58, OAS2, OGFOD1, OPA3, OPN3, ORAI1, ORMDL3, OTUD4, OXNAD1, PAFAH1B2, PARD6B, PARG, PARP1, PBX1, PCGF6, PCK2, PCNX3, PCTP,
PCYT1A, PDCD1LG2, PDE3B, PDIA6, PDZD11, PELO, PERP, PFKP, PFN2, PGAP2, PHF1, PHF11, PIK3C2A, PIPOX, PISD, PITPNM3, PITX1, PITX2, PLCL2, PLD6, PLEKHB2, PLIN3, PLK1, PLK4, PLPP3,
PNKD, POLD3, POLR2F, POSTN, PPCS, PPIL6, PPP1CA, PPP1R3D, PPP3R1, PPP6R2, PRDM6, PRSS21, PSMB1, PTOV1, PTPN6, PUDP, PUS1, PUS10, PWWP2B, PXYLP1, PYGO2, R3HCC1, R3HDM4, RAB11A, RAB3D,
RAB5IF, RAD18, RAD50, RAP2C, RASGRP4, RAVER1, RB1, RBBP8, RBM19, RBM23, RBM47, RCAN1, RCC1, RDH10, REC8, RECK, RELL1, RERE, REST, RFC3, RHOF, RIOK2, RIT1, RMDN1, RND3,
RNF187, RNF216, RNH1, RNLS, ROMO1, ROR1, RPA1, RPL19, RPL27A, RPL37A, RPS14, RPS19, RPS19BP1, RRM2, RRN3, RRP36, RTCA, RTCB, RTL10, RTL8A, RTL8C, RUNX1, RYK, SACK1B, SACK1G,
SAE1, SALL3, SALL4, SAMD4B, SAMD9L, SASS6, SCAMP5, SCGB3A2, SCML2, SCYL3, SDF4, SDHAF2, SEC13, SEC22C, SEMA3A, SEMA4B, SENP2, SEPSECS, SERINC5, SERTAD2, SERTAD3, SETD1A, SFMBT1, SFPQ, SGSH,
SHFL, SHISA5, SIAH1, SIGMAR1, SINHCAF, SIRT1, SLC10A4, SLC12A7, SLC23A2, SLC25A15, SLC25A34, SLC25A43, SLC2A4, SLC33A2, SLC35D1, SLC36A4, SLC39A14, SLC39A3, SLC4A2, SLC60A2, SLC6A3, SLC7A5, SLC8B1, SLCO5A1, SLX4,
SMCO1, SMIM35, SNRPF, SNTB1, SNX1, SNX30, SNX8, SNX9, SOD2, SOS1, SP100, SPC25, SPG7, SPMIP1, SPOCK2, SPRED2, SPRYD4, SPTLC2, SPTSSB, SQLE, SQSTM1, SSR2, SSR3, ST6GALNAC6, STAT2,
STC2, STK11, STK17A, STMN1, STRIP1, SUFU, SUMF1, SUV39H2, SVEP1, SYMPK, SZRD1, TACO1, TAF3, TAF6, TAPBP, TBC1D20, TBC1D2B, TBX19, TCF20, TCIRG1, TDG, TENT5A, TEX261, TEX264, TFRC,
TIGAR, TIMM23B, TJP2, TLN1, TLR10, TMBIM6, TMEM123, TMEM126B, TMEM132E, TMEM14B, TMEM183A, TMEM217, TMEM242, TMEM259, TMEM35B, TMEM39B, TMEM52B, TMEM64, TMEM68, TMEM94, TNFSF11, TNRC6A, TOMM70, TOP2A, TOR1AIP1,
TPD52, TPM4, TPRA1, TRAF4, TRAF5, TRAM2, TRIB1, TRIM22, TRIM27, TRIM52, TRIM59, TSC22D4, TSG101, TSPAN3, TTC31, TUBA1C, TUBA4A, TUFT1, TUNAR, TVP23B, TWIST1, TXNDC12, UBC, UBE2E3, UBL5,
UBXN2A, UBXN6, UNG, UNK, URI1, USF1, UTP25, VCF1, VCL, VGLL4, VNN2, VPS54, VPS72, VSIG10L2, WAPL, WDCP, WDR33, WDR37, WDR47, WDR5B, WDR82, XIRP2, XRCC2, XRRA1, XYLT2,
YWHAE, ZBTB2, ZBTB35, ZC3H14, ZC3HAV1, ZEB1, ZFAND4, ZFP92, ZHX2, ZIC5, ZNF107, ZNF2, ZNF202, ZNF208, ZNF217, ZNF230, ZNF253, ZNF28, ZNF282, ZNF33B, ZNF37A, ZNF382, ZNF385A, ZNF394, ZNF395,
ZNF417, ZNF473, ZNF512B, ZNF513, ZNF518A, ZNF549, ZNF559-ZNF177, ZNF561, ZNF596, ZNF626, ZNF629, ZNF7, ZNF709, ZNF714, ZNF717, ZNF726, ZNF800, ZNF81, ZNF813, ZNF83, ZNF91, ZNF93, ZSCAN20, ZWINT, ZXDA

Targets supported by PAR-CLIP, qCLASH (3):
- EHMT1 (euchromatic histone lysine methyltransferase 1)
- LIF (LIF interleukin 6 family cytokine)
- PNPO (pyridoxamine 5'-phosphate oxidase)

Targets supported by qCLASH (2):
ELF3, ATG2A

microRNA: hsa-miR-18b-5p
